Alzheimer disease type 1
Homo sapiens, GenCC gene-disease validity submissions

Identifier: MONDO:0007088

Genes (1):
- APP (amyloid beta precursor protein): strong (autosomal dominant, Genomics England PanelApp); strong (autosomal dominant, Labcorp Genetics (formerly Invitae)) PMID:10441572 PMID:16369530

Shown not to apply (1):
- A2M (alpha-2-macroglobulin): no known disease relationship (unknown, Labcorp Genetics (formerly Invitae))
